Organism: Homo sapiens
Source: Human Protein Atlas

Genes (16):
- CACNA1C (calcium voltage-gated channel subunit alpha1 C)
- KCNQ1 (potassium voltage-gated channel subfamily Q member 1)
- CALM2 (calmodulin 2)
- SCN4B (sodium voltage-gated channel beta subunit 4)
- SCN5A (sodium voltage-gated channel alpha subunit 5)
- KCNJ2 (potassium inwardly rectifying channel subfamily J member 2)
- CALM3 (calmodulin 3)
- CALM1 (calmodulin 1)
- KCNE2 (potassium voltage-gated channel subfamily E regulatory subunit 2)
- AKAP9 (A-kinase anchoring protein 9)
- CAV3 (caveolin 3)
- ANK2 (ankyrin 2)
- KCNH2 (potassium voltage-gated channel subfamily H member 2)
- SNTA1 (syntrophin alpha 1)
- KCNJ5 (potassium inwardly rectifying channel subfamily J member 5)
- KCNE1 (potassium voltage-gated channel subfamily E regulatory subunit 1)

Gene class: Long QT syndrome
